endodeoxyribonuclease complex (GO:1905347)
Mus musculus, miEAA, GO Annotations indirect mature

microRNAs (1):
- mmu-miR-181a-5p
